Organism: Homo sapiens
Source: ChEA3 tissue library, urinary
Content: genes co-expressed with the factor in samples of this tissue

Co-expressed genes (300):
CENPB, RP11-274J2.1, TNRC18P2, TNRC18P3, USP19, TLN1, ADCY9, TAOK2, HNRNPLP2, ACTN4P1, AC007969.5, KIF1C, LMTK1, SKI, NACC2, AJM1, PARP1P1, MARK4, SETD1B, AC009299.5, PLEKHM2, KATNIP, KLHL21, HNRNPUL2-BSCL2, CTIF,
ATP5F1AP3, RP11-447H19.1, RP11-395C17.1, PKNOX2, CCDC9, GJD2, DVL1, PKD1P6, MAP3K10, ESRRAP1, AL513122.2, THRA, OSBPL5, UAP1L1, TMEM161BP1, BICC1, SLC25A1P3, SBF1P1, RP11-41L14.1, HDAC5, NFIX, FKBP4P6, CHD5, ZNF598, RPL7AP30,
BEGAIN, MKRN4P, ADIPOR1P2, NBPF17P, CTDP1, HOMER2P2, KCNJ18, EEF1A1P2, RP11-700P18.1, GJC2, CIC, SGCA, AC002069.5, GBP1P1, FEM1AP2, MKNK2P1, ZNF574, RP11-1378G18.1, ZNF703, RPL4P5, EFCAB14P1, NXT1P1, HSPA8P8, RNPS1P1, EIF4A1P7,
CEP57L1P1, PDZRN3, FBXL14, ASAH2B, PBX2P1, RP11-638L3.4, ZNF646, AHCYP2, RP11-603B24.2, ZNF282, AC006538.4, NUP210P1, ERICH3, TUBBP1, GSC2, NPM1P14, PHB1P11, ZC3H4, AC011530.4, HSP90AA4P, KSR1P1, SLC12A5, RP11-90H3.1, WDR37, RBM20,
SCAF1, RP11-452D2.2, ZBTB4, ACTBP8, TSC22D4, DNAJB5P1, DYRK1B, BCAR1P1, FAM90A5, AC037459.4, CDC42SE1, CTB-33G10.1, ARAP1, RP11-296P7.4, RP1-309K20.6, EVI5L, AL050303.12, FAM90A14, FOXN3P1, TUBBP10, EML2, PIEZO1P2, FASTK, NTN3, EEF1A1P8,
RP11-710M11.1, HMGB1P48, PEX6, NHP2P2, SETSIP, PPP1R26P1, PSD, BCLAF1P1, TCAF1P1, PRR12, RPL7AP73, ZC3H7B, MINK1, USP35, SNX19P2, IQSEC2, AC129492.1, ZNF787, AC004076.9, SMG6, RP11-552E4.2, ATF4P1, ATF4P2, DNM1P47, RPL7P54,
NPM1P33, PANK4, HNRNPFP1, INSM1, RP11-80H5.5, PGGT1BP2, WDR81, EIF4BP8, RNF123, AC127383.1, CTD-2571E19.3, RP11-276H19.4, RP4-764D2.1, GOLGA2P9, NUTF2P8, BTBD6P1, GPR17, CCDC71, FAM90A9, PROB1, FAM90A8, FSCN1P1, TUBB8P4, CHCHD2P6, FAM90A15,
AC003006.7, ABHD17A, HNRNPCL3, RP11-153M7.1, FZD8, RP11-496I2.4, CASZ1, GSN, CAMTA2, TNRC18, HS3ST2, GAS6, RP5-1128N12.2, SEPTIN7P4, ZFP64P1, POM121L3P, RP11-24P24.1, PRR18, MAP3K6, SMTN, HSPD1P5, SEPHS1P4, SLC4A3, ACTG1P16, BHLHA9,
FAM90A16, CTD-2647E9.1, RP11-483K5.2, KIF26A, BSN, RP5-1107A17.2, EEF1A1P29, GAPDHP2, RP11-166J5.1, RPL27AP5, AC016831.6, RP6-186E3.1, ZNF513, ZXDA, FBRS, NR1H2, KMT2B, AC093698.1, TESK1, EEF1A1P38, RPS6P2, CTU1, CNN1, PEX14, RPL36P1,
RP3-469D22.1, RIN3, POM121L8P, BRD1, SHANK3, RP11-47F1.1, MYO18A, CORO7-PAM16, IPO8P1, SAMD13, LRFN1, RP13-88F20.1, RPS2P52, CTD-2620I22.2, CCDC134, ATP5PD, FCGR2A, PPP2R5B, AC002310.13, AC005014.5, RP11-356O22.4, RAB37, FES, COL16A1, EPHB4,
CAPN15, EGLN2, KRT18P4, NF1P5, ARHGDIA, RPL5P7, RPS19P1, LPCAT2BP, SEPTIN7P5, BRPF1, COX5BP8, HMGB2P1, FEM1AP1, RP11-618P17.4, RPL3P9, NTNG2, RPL3P8, ATP2B2, LDB1, CTC-559E9.9, KRT18P42, NLRX1, PPP1R3F, CBX1P1, ZNF807P,
NBL1, PHLPP1, GRAMD4, ZFP91-CNTF, CTD-2375G15.1, CICP20, DPP3P2, DAB2IP, TMEM240, KMT2D, RP11-135M8__A.1, ZNF536, METTL8P1, CTD-2033A16.2, PFN1P1, GAPDHP63, RP11-296L22.7, FRMD8P1, RP11-74E24.2, RP11-713C19.2, OSTF1P1, RP11-533F5.2, PLA2G10, RP11-361F15.5, RP11-627K11.1

Transcription factor: ZBTB47 (zinc finger and BTB domain containing 47)
